# CREB1 H1HESC HG19

Organism: Homo sapiens
Source: ChEA3, ENCODE ChIP-seq library
Content: genes bound by the factor in one ENCODE ChIP-seq experiment

Putative targets (1735):
KCTD5, TMEM53, MARCHF8, CPNE1, WDR24, LNX1, SLC35E3, PRPF19, TMEM116, MDN1, PIM3, FLRT3, MED8, CIAPIN1, TPD52L2, ETV3, USP3, MED7, CDKL2, ZNF138, TP53, LAS1L, CBR4, CCDC159, DHX15,
PICK1, BEX2, XRN1, FSIP1, PNMA8A, DNAH6, OSBPL1A, TIAL1, MGAT2, MXI1, SNIP1, FSTL4, KIF14, ZFAND2A, TTC21A, TAF1D, DDX55, NIF3L1, STK38L, RAD51C, LPXN, LAMP1, OVCA2, DNAJC11, GPSM2,
ZDHHC1, RPRD1A, TXNL1, TGIF2, TAF11, XPO4, ZSWIM1, IRAG1-AS1, CCT3, HIBADH, SNHG12, NPRL2, NME1-NME2, ZBTB49, RAD23A, POT1, MAP1LC3B, RPS6KB2, CPEB3, RNF41, PTRH2, PPARGC1A, ALS2, KIF18A, KBTBD7,
CCDC82, MKRN2, FBXO34, ZNF614, STX16-NPEPL1, EIF3K, HIGD1A, MAP3K13, PYGO2, GTF2F2, CASP8AP2, SPRYD4, PPP2R3C, IFT57, REV1, PCYT1A, QPCTL, SAT1, TUBA4B, SFPQ, FARP2, ABRAXAS2, ZNF815P, SOX14, CHAF1B,
AFG2B, TBC1D15, PPP1R7, FBXO4, LMTK2, EMC2, TRIP13, BRMS1L, NSMF, DCP1A, ZNF805, MRPL13, RPL11, ELP1, GOT2, TAF4B, VMP1, EI24, ARMCX6, CALU, ULK2, HAUS5, ATP6V0D1, TTC23L, CALM1,
HASPIN, SAXO6, LITATS1, CCDC126, DNAJC30, SNAR-G1, CCP110, LINC00473, NMNAT1, GPR160, FBF1, OIP5, VGF, WDR27, RIPK4, PRDM10, FSTL5, TADA1, CHMP1B, EIF2B3, SCAP, ZNF397, ZNF711, ERCC5, SENP5,
ARMC1, SNHG8, MPHOSPH10, INPP5B, EARS2, MED18, SPATA6, GLOD4, LRRC59, NCOA3, ASL, SPAG17, SF3B5, RNF168, FASTKD4, NEK10, MED24, EIF5B, PSMB6, NUSAP1, NOL12, SLC60A2, MTHFR, SEC13, FGF9,
YME1L1, DGUOK, CWC25, NDOR1, WDR19, SLC25A36, SNHG7, PPP1R42, CCNO, CWC15, USP30, DUS4L, CHD6, SMIM26, VCPKMT, EXTL2, ABCA11P, GSTCD, PDIA4, COQ8B, LSG1, ZNF418, ATP5ME, FBXW9, ZFY,
RDH14, TOR1A, DUSP11, PRMT9, KLHL28, TAF1, TBL3, PWP2, FASTKD5, TRNAU1AP, AP2A2, RANBP2, PMAIP1, GBF1, NSRP1, AP2S1, MED6, GUF1, CBLL1, ARFGAP1, ZBTB7A, CPNE4, SBDSP1, MBD2, GPALPP1,
CTC1, DNAJB6, COMMD2, SYN1, ADGRV1, CXADR, MOSPD3, OGT, FANCG, AARS1, DHDDS, ZNF568, RRP1, RNF11, STT3A, GNAL, FST, CCDC7, ENY2, TAF1A, COPS2, EID3, TTF1, TCEAL8, ITFG1,
CRBN, CYB5R4, GOSR1, MMUT, HNRNPA1L2, B3GAT3, CHCHD2, PNPLA5, MRPS2, PDE4A, INO80B, INTS6, TATDN3, TLE3, CA8, DGCR6L, HLF, DNAJC14, IDS, ABHD17A, EEF1E1, MDH1, CSNK1G3, RBBP8, CDK11B,
DHX36, INTS10, XRCC2, ZNF793, ZNF304, MARS1, STX18, ATF6, KIF5C, ZMYM1, ESCO1, RBM19, ZNF17, PIK3C3, UBA6, BYSL, TPST1, UNC50, EIF3M, TMEM183A, NSMCE2, UAP1, MSX2P1, SNAPC5, RAB5B,
ZNF324B, SMARCC1, XPC, TM7SF3, MARK3, TAB1, ATP5IF1, SSBP1, AKR7A2, UBAC1, PIGL, EIF3H, CCNA2, GPKOW, MYBL1, DHX37, PSMB1, COPS7B, SRSF3, SLC27A1, PITPNA, MFAP1, ZNF34, ERP29, DNAJA3,
RABGAP1, MPZL3, EIPR1, NOL9, MRPL55, FPGT-TNNI3K, LTN1, SRRT, DNAJA2, DDX39A, SGCB, PLK3, HGS, UBOX5, ERI3, PIP4K2A, CCDC191, ZNF773, RPS8, YLPM1, ZBTB48, MSX2, YRDC, RNF141, TRAPPC11,
GOLGA1, CCNJ, STX12, LINC00526, PPHLN1, XPNPEP1, DHDH, DYNLT3, LRAT, PHF6, CAMKMT, ZDHHC3, TUBGCP6, GPCPD1, CGB1, PDHA1, DOLK, NOP10, CDC5L, ZNF70, NUP210, ATP6V1E1, GCC1, HMBS, AHCYL1,
ERLIN1, UBE2V2, BCL2L2-PABPN1, RNGTT, BTG3, ZNF501, PSMC3, SLC4A2, FAF1, CDK5RAP3, CD46, HAUS8, ATP5MK, PROSER1, TAF13, SRP19, HEATR1, CDK2, PIGT, TSPYL5, CERS6, PTPRN, ZNF576, TMEM208, ERI1,
GUSB, ZNF586, NAT10, CALR3, SLC38A7, IFT43, ACTN1, DPH6, PIAS2, CCDC51, MTRR, UBXN4, NLRX1, PIGG, MRM3, VPS13D, PPIB, NEDD1, MIEN1, COPB1, ATXN1L, PMPCA, SMAD5, CCDC167, USPL1,
FDPS, NOP58, MCM6, SIKE1, GAK, RBMS2, TMED2, TMEM126A, TCEAL9, AARS2, PACRGL, KLHL26, ATG12, SURF4, RAB3C, MED21, PEX11G, TTC32, ZCCHC8, IQCB1, ATP6V0E1, LRGUK, MCEE, PPIH, TXNL4A,
PEA15, NUP62, GTF2H3, POLR1D, METTL3, APRT, USP19, ZNF670, SDF4, CC2D1A, NDUFB9, SRGAP3, HBS1L, AFF4, RPS9, RECQL, APLF, SECISBP2L, LEMD3, KLHL2, ARG2, DNAJC19, SNHG9, SS18L2, DKKL1,
UBE2J1, SGO1, ZNF337, NOL8, SACM1L, ARAF, TBC1D7, ATR, YJU2B, ZNF324, DNTTIP2, TMEM107, NIPA2, SF1, SULT1C4, METTL9, LDLR, FXR1, PARP2, SC5D, NIP7, SLC7A3, LIN7C, NDUFA5, SLC8A2,
RCHY1, PRMT5, ST3GAL5, PLA2G15, GXYLT1, DRG2, KXD1, DSTN, GSTA4, UQCRB, RPL22L1, PPP1R15B, TACO1, RNFT2, SLC30A5, DNASE2, LUZP1, SIRT4, MIS18BP1, VTA1, MCAT, TSG101, UCHL5, TDG, AASDH,
RIPK2, ABT1, INTS12, CLOCK, MBNL2, DTWD2, RAB39B, METTL15, MMACHC, TUBB2A, IDH3B, THOC1, ZNF385B, ZNF230, SNX19, GLT8D1, DDX18, TAFA4, TMEM129, COX8A, TTC4, SDHAF1, INTS7, CRAMP1, ARMCX3,
CFAP184, NMD3, TOP3A, ALKBH2, APBB3, BTN2A1, UBE2H, CAPNS1, TOX4, RPL22, WDR43, CLCN7, HECA, NAT14, TUBE1, SF3A1, RPA2, ST7-AS1, NCKIPSD, DYNC2I2, MAP4K5, CYLD, LCMT1, RBM4, WASHC5,
PRDM14, IDI1, MRPL19, CENPBD1P, ZC3H11A, TPP1, AURKAIP1, FAM8A1, TRMT10C, DNAJB9, NAP1L2, CXCL2, AKAP9, RNF7, SLC25A5-AS1, RDH11, TRMT6, WDR25, ARFGAP2, CPSF6, KPNA5, INO80B-WBP1, AASS, BTRC, ARSD,
YBEY, KIF22, NDUFA2, ELOC, AMDHD2, RPLP0, BTN2A2, URM1, KBTBD6, AHI1-DT, SLC17A5, HNRNPH2, IDH3G, R3HCC1, TTC28-AS1, GLYCTK, USP32, UBA1, RBL2, PMEL, TBCE, FBL, TUSC2, SYAP1, ARHGAP29,
ZNF500, DEF8, BTD, KDM4C, CCDC66, ECH1, BNIP2, SIRT2, YY1, ERF, ACP1, MFN1, TAPT1-AS1, MAN1B1, NAT16, CEP55, NPHP4, ARFIP2, UBL3, MAFF, MCCC1, RFESD, CDK20, KDM4A, MAP2K4,
E4F1, ZNF506, EPN1, UFSP2, TUFM, EID2, NPHP1, CAB39, MCTS1, ZFYVE27, WDR7, LIMA1, PSIP1, POLR2F, ZNF121, PMM2, FNDC3B, BEND6, ZNF543, USP44, GOLGA4, XRCC4, EIF4EBP2, EXOC4, PIK3R4,
ATP6V0A1, ZNF766, ELP4, PILRB, CRISPLD1, RAF1, WFDC3, COQ10B, RTL8C, BPGM, CUL4B, AURKB, SEPTIN7P2, CDKAL1, POLDIP2, NOP53, NAPB, FLVCR1-DT, PMVK, UBB, ZNF749, MIR3175, RBM39, TRMT5, ACRBP,
ZNF335, ATRX, EFL1, AIMP2, VRK1, EIF2S2, IQGAP3, LSM3, UBALD1, CROT, BTN3A1, RPS26, PFAS, DET1, JPT1, CTNNB1, GSS, UTP25, RALGAPB, EIF2B1, HMG20A, ATG4A, ZNF585B, ADAT2, AGFG1,
PCGF6, RPS16, WASHC3, CCAR1, WDR53, HLA-E, H2BC17, TERF2, GON4L, ZFP42, PNRC1, TRMT44, TIMM44, SLC31A2, PCM1, DYNC1H1, CKAP2L, HMGXB3, MARF1, BCL2L2, POLR1F, MIR320A, RACGAP1, CSRNP2, ZNF605,
INTS5, SPTLC1, WDR37, NIBAN1, PSMD4, TPK1, SEC14L1, WARS1, ABHD2, GTF2E2, ZNF277, ZNF781, RPS19, BDNF-AS, DARS2, ACSL3, LEMD2, ZHX2, CCDC163, RSL1D1, ZBTB21, AQR, CEP83, CFAP263, ZDHHC4,
DCDC1, CDCA5, ZNF211, FUS, STMN1, TMEM232, KLHL18, TMEM203, MAPK6, ARMCX1, CLTB, UBQLN1, HTATSF1, STARD3NL, SRPRA, MIF4GD, PRKRIP1, SAR1A, RPL39L, YKT6, ZNF321P, DNTTIP1, DPH7, KCTD21, SMARCD2,
PEX11B, COX16, TRPM7, BRCA1, MIR4741, WDR3, PRPF8, ASB3, CWF19L1, TRAPPC10, ALG8, RBBP7, NUP98, UBL7, FASTKD1, RFC3, SMPD3, MINDY2, ESS2, ZNF569, CDK11A, GSTZ1, CEP290, ISCU, WDPCP,
NAA35, CPAP, TRIAP1, SERINC3, POLR2E, SCG5, TAF2, ERRFI1, MBIP, ZNF326, DHX57, ATRIP, MRPL47, ERLEC1, LMBR1L, MED25, NUP205, WDR1, BRF2, MYSM1, UCK1, TPCN2, PRUNE1, EFCAB7, PIGN,
TSNAX-DISC1, GORASP1, TRMT61A, TATDN1, ZNF530, TRMT112, TMTC3, RPL34, GAR1, CDC26, UBE4A, BEX4, SEC22A, H1-1, MUL1, FKBP7, RBM7, ESPL1, DCAF16, NFS1, ADIPOR2, ATG16L1, PAF1, BRD9, PEX3,
NOP2, RNU11, TXLNG, MTMR9, FBXW8, FOSL1, DLD, PSMD10, GPR108, ZNF26, EXOC1, COA5, ARHGAP19-SLIT1, TMEM183BP, MRPS33, XRRA1, GPR83, WIZ, BRMS1, PTCD1, LARS2, PDLIM3, FGF2, SCFD1, ZNF426,
FABP5P3, CSTF1, RPN2, KLHL24, CD63, IFT52, FTSJ1, CAVIN1, LRRC40, RAB21, HSPA9, TNKS2, LRRIQ3, PAK2, HPS4, SPAG5-AS1, RFT1, ANKZF1, MCM2, RPF2, HSF2, FRG1, SPHK2, KDM5B, ZSCAN21,
UBAC2-AS1, MIR1539, METTL23, UTP23, PUS7L, SIGMAR1, ANKRD46, RAB7A, FNBP4, USP45, PRPSAP2, NKAP, SEC61G, UBA52, RABGGTB, ACAP2, ANKRD13C-DT, TM9SF3, L3MBTL2, ZC3H13, TBCCD1, CENPW, AP3M1, CCDC15, ETFRF1,
RNF115, ORC5, MRPL18, CRABP1, ZNF549, ANP32A, PGAP2, KIFBP, ANKRA2, HSPA13, ACAD8, GAS2L3, MSMO1, ZNF548, USP8, ZNF772, TIPIN, FBXO28, CENPL, TECPR2, CDC42, RSBN1L, PSMB4, NUF2, EIF3J,
PRPF4, EPHA4, TMEM198, TBC1D23, TP53TG1, TAPT1, UQCRFS1, EFCAB10, ZNF660, MRPL12, GUSBP11, SNHG20, RNF216P1, TROAP, COPS4, ERCC4, XAB2, BET1, GFPT1, SPATA7, RWDD2A, SUPT3H, CLCN6, CCND1, DYNC2H1,
CTSD, PLBD2, IARS1, DNAJC1, RFXAP, CIAO1, NME6, CTU2, SNX18, BNIP3L, NME1, SUPT5H, ODF2, NF2, AFTPH, PHF20L1, MTHFD1L, ZCCHC17, ZFPL1, NDUFB6, EXOG, KHDC4, MIR4521, EPM2AIP1, ETF1,
FAM131A, SLC9A8, MAK16, XRCC1, UCHL1, EMC4, RBM8A, TMF1, GTF3C1, KIF2C, ALG5, MYO9A, P4HA1, CHD8, GARRE1, PRC1, RTN4, ZC3H18, RPL24, ARL16, MYL6B, RPS15A, SGSM3, MCPH1, FUCA1,
MPV17, PTGS2, HPS6, MYO6, TRAIP, UTP6, HAX1, TLN1, ARL8B, RPL38, IRF9, MAFK, NOP14, CNOT10, KRT18, GPM6B, ZNF776, ZBBX, OGDHL, NDUFB8, DDX31, ZMAT2, EXOSC3, FBXO46, ZNF684,
SPCS3, TRMT61B, BRAF, TBCEL, HDAC8, TUBGCP2, SDF2, MTHFSD, PPP2R5E, NUDT9, NR2E1, CUTA, UBE2A, NBR2, ZCRB1, SRSF11, DHODH, MSH2, ZNF8, SMAD9, RPSA, MRPL24, PET117, DDX51, PTCD2,
FRA10AC1, ACTR1B, ATP6V0B, NTHL1, RAB40B, RERE, PI4KA, ZNF615, CDK5R2, SPAG6, MLF1, RPS3A, ERGIC2, IL6ST, HIPK1, ZNF837, PSMD11, ZNF271P, THAP6, TMEM9, ZCCHC4, NAE1, GLO1, PIP4K2B, TMEM161A,
MTSS2, GEMIN6, GINS4, IFT140, GOLT1B, SBDS, COQ5, JPX, SUGT1P1, FAHD2A, DFFA, COG3, SNRPB2, PAXBP1-AS1, EXOSC9, ZNHIT6, GUK1, U2AF1, KLC4, ZNF174, ACTR3B, SLC25A16, ZC3H7B, PPP1CC, CCDC88A,
AAMP, NUP43, PPCDC, TOPBP1, CIRSR, TMEM167B, VPS4B, TMEM94, ZNF317, ERLIN2, AHI1, TRA2A, NAA38, HSDL2, ZFYVE1, PDPK1, SERINC1, TEKT3, ZNF417, ZNF451, ARL4D, EDF1, ZNF526, YIF1B, CCDC121,
ZNF589, GATC, NCSTN, LINC00235, ABHD8, DYNLT2B, BBX, MOV10, MYCBP2, BLMH, SLC25A39, FKBP15, PEX12, WDFY2, TBL2, ZNF876P, RABAC1, THAP5, RPL8, EIF1AY, RNF19A, MRPL50, DDX23, SLC38A10, ELOVL4,
GEM, DEPDC1, ATP6V1B2, GMFB, TJAP1, MND1, MTIF2, ZNF552, SLC2A4, ZPR1, MRPL27, ZDHHC9, CRTC2, CEP41, NECAP1, ZNF408, ZCCHC12, SUMO1, CCT4, ZNF224, CACNB1, DHRS7B, NFXL1, GTF3C4, TMSB4X,
ACTR10, ZNF266, H2AZ1, STK26, GPAM, IKZF5, NIPSNAP2, TFCP2, TRIM37, COA4, MIR4442, SNRPD1, ZNF23, PSKH1, PDE8A, BAK1, DNLZ, C1D, OIP5-AS1, ADAT1, SNHG11, APEH, CDCA4, RPS13, MRPL58,
DEPDC4, YIPF5, ANAPC10, SLC35A1, APOO, SSTR2, ZNHIT3, NAA20, IQCF5, MIGA1, GANAB, GTF2B, TRAM1, RP2, OLFM1, ATP5PO, SNAPC3, RPS27, KIF9, MINDY1, LAMTOR3, RPS4Y1, RACK1, SAFB2, FOXRED1,
SYP, MIPEP, HABP4, PDK3, PARK7, MRPL44, MIR1908, AREL1, ABCA17P, RAD18, OXR1, MRPL28, ZNF449, TIMM10B, SEC23A, UNC5D, KIF23, SPC24, DTL, SRSF6, MARCHF3, ZNF229, EIF5, RPS3, CCT6A,
DANCR, RNASEH2A, UFL1, GDAP2, TRNT1, TMEM8B, ABHD12, CHMP1A, USP2, SLC17A9, CUEDC2, OS9, TXNDC12, FARS2, PIM2, BSDC1, POP4, MARCHF5, CD55, TNFRSF21, EIF3G, RLF, TIMM8B, LRRC8B, SHCBP1,
IMPDH2, LEPROTL1, SRRM3, MRPL40, CCDC13, BBS5, TRAPPC4, ABCB8, CCDC169-SOHLH2, PPP1R15A, GBA1, TBC1D22A, DTYMK, LYAR, PSMC3IP, POFUT3, FANCD2, DCAF17, KCNK5, GOT1, LAP3, API5, JMJD4, CAMTA2, NEK4,
ZSCAN23, LSM4, POFUT2, SLC25A37, RPS7, PEX6, LRRC49, ZNF527, SLC26A2, BUB1B, SEZ6, SLC7A6OS, CHMP5, PIGH, RPL27, ANKRD34B, ZMAT1, FYCO1, WASL, POLR2C, FITM2, PLEKHH2, GALK2, TMEM167A, RNF103,
GGCT, MDH2, RABL3, PWP1, RB1, SKIC8, EID1, SNAPIN, ZNF746, RPL23, TMEM222, KLHL4, HAND2, CCDC138, PPARD, SF3A3, TYW2, CDK16, AP3B1, AP5Z1, NUP210L, MRPS11, GRN, IFT122, BTN2A3P,
HNRNPH1, ZSCAN9, SLC25A3, RPL13, RNF26, CDC73, NOM1, L2HGDH, LRR1, ZNF37BP, SLC25A44, DIAPH1, MNAT1, KDM5A, CINP, CNTROB, PRKAG1, NSL1, SLC25A6, DDX47, WDTC1, MIR4453HG, FCF1, ZBTB33, DLGAP5,
ZNF554, EAF2, RBM12, RMDN3, NEU1, SNRK, UBR2, RBX1, TMEM79, SLC66A2, SKP1, MCM10, RALGPS1, RNF166, TMCC2, YTHDC1, DCTN1, SNAR-G2, PTDSS2, CEP164, SKAP2, ATP1A1, AK2, UNC79, CCDC117,
ZBED5, CDC23, NDUFA1, ARIH2, NDUFV1, VAMP3, DSCC1, UBLCP1, RAB5C, DHX40, UPRT, FPGT, PAQR3, AGPS, AUH, SPTY2D1, AMOTL1, RRN3, HERPUD2, MKNK2, ALG10B, CLEC16A, BEX1, ZNF670-ZNF695, FYTTD1,
ARPC1A, HMGA1, PIK3R3, AKAP8L, ZNF132, TMX3, TNFAIP1, TCHP, NELFA, CCAR2, PLPBP, CHST11, STXBP2, MON2, PRICKLE2, AANAT, DCLRE1B, CPE, GTSE1, MAGT1, PEX10, PRKN, TTPAL, ZNF284, MSL3B,
ALDOA, IFT38, DGCR2, SEC31A, ADNP2, MRPS21, TMEM59, DPEP3, POLK, PPIL4, PCSK1, TMEM219, ZCCHC9, RNF139, ADAM22, KIFAP3, GFM1, STXBP3, SLC9B1, MAF1, STX16, ANGEL1, PDCD10, THRAP3, ZFAND2B,
VTRNA1-3, UROD, RELT, NSUN6, TCEA1, NDUFAB1, AKAP17A, ZNF862, NDUFA7, VPS36, BCAT2, ZNF419, DGCR6, IRF2BPL, LARS1, SDCBP, PSPH, ALKBH5, POGLUT2, CDS2, ARHGAP19, TPRKB, GCAT, GALE, SCAMP3,
PDIA6, ZNF747, FYRD1, GCDH, RRP15, ASH2L, POMT2, ZNF222, TEKT1, SYCE2, PDCL, CLDN6, AMN1, DHRS1, ZBTB43, AGO3, UBR1, RANBP6, TFIP11, SLC66A1, IRF6, SASS6, CENPE, UBE2W, MECR,
ANO8, SCLY, NCAPG2, YTHDC2, POLR3D, MIR4268, HUS1, RNF185, TIMMDC1, ELP3, CCDC150, CAGE1, STAU1, DUSP23, SRBD1, STK16, ALAD, MRPL20, PABIR1, H2AZ2, ZNF582, ZNF778, AKIRIN2, STAT2, ZNF394,
ATP5F1D, JMJD6, MRC2, ZNF251, PRORSD1P, WSB1, CDK5RAP1, ZNF593, PREPL, SMG5, POLD2, ORMDL3, RNF114, ANK2, SCRN3, NKX2-3, MANBAL, FBXO42, NSMCE1, BACH2, KDM1A, EPHA2, SAP30BP, CELF1, TSFM,
NAPA, ZNF829, ATG2B, DCTN2, RBM34, TIPARP, POP1, ZNF354B, KIAA0408, CCDC71L, PRCC, MTMR14, TMEM170A, ENOPH1, HM13, PREB, SNAP25, BRD3, TRAP1, UQCRQ, PHOSPHO1, ENTPD6, TRMT2A, FBXL18, PRP4K,
DDX19A, OTUD3, LDHC, TOMM20, MYCBPAP, BUB3, DDX17, ZBTB40, BIVM, SNRPB, ATG7, NAA80, SMS, ANKS1A, OAT, TSNAX, CPD, ELOVL6, NHLRC1, VPS33B, NDUFB10, GNL2, STAG3L4, PRKD2, DRC5,
HYAL3, MRPL46, MPC1, CCDC169, WRAP73, HSPE1-MOB4, GTF3C3, YIPF2, ZFR2, PTPN23, HSPE1, AP3S1, TBCC, GAPDH, DCUN1D5, MIMS1, LATS2, DAP, NDUFA3, HSPA2, ARL5B, MAPKBP1, BIRC6, ZNHIT2, ZNF513,
CISD1, METTL14, UBE2B, CHUK, CNN1, MRPL42, NR1D1, TRIM5, NOAZFP, ORMDL1, GATB, USP5, NRBF2, DPH3, XPO7, SLC38A6, CLTC, EDEM3, RAB8A, TPT1, TNFSF9, ZNF502, UBR4, EGR4, OTUB2,
ISM1, LGMN, DNAJC24, PLEKHF2, DCTN3, PPWD1, ARF1, TTC31, PANX1, TXNDC16
